Organism: Homo sapiens
Source: GenCC gene-disease validity submissions

Genes (1):
- KCNE1 (potassium voltage-gated channel subfamily E regulatory subunit 1): strong (autosomal recessive, Labcorp Genetics (formerly Invitae)) PMID:16461811 PMID:19862833; strong (autosomal recessive, G2P) PMID:30461122

Disease: Jervell and Lange-Nielsen syndrome 2
Identifier: MONDO:0012871
